protein phosphatase inhibitor activity
Xenopus laevis, Gene Ontology annotations

Binds to and stops, prevents or reduces the activity of a protein phosphatase.

Identifier: GO:0004864
Synonyms: phosphoprotein phosphatase inhibitor activity
Parent terms: is a phosphatase inhibitor activity; is a protein phosphatase regulator activity
Child terms with annotated genes: protein serine/threonine phosphatase inhibitor activity (5)
Aspect: molecular function
Evidence codes: IEA electronic annotation; ISS sequence or structural similarity

Genes annotated directly (1):
- cip2a.L (cellular inhibitor of PP2A L homeolog): enables, ISS

Genes annotated directly: enables, IEA (14):
ppp1r26.L phactr1.L ppp1r2.S ppp1r1a.S phactr3.L mrtfa.L ppp1r1b.S phactr3.S ppp1r2.L ppp1r26.S ppp1r17.L ppp1r1a.L phactr2.L ppp1r1c.L

Further genes annotated to more specific terms (5):
- pabir2.L (PABIR family member 2 L homeolog)
- pabir3.L (PABIR family member 3 L homeolog)
- pabir3.S (PABIR family member 3 S homelog)
- ppp1r11.L (protein phosphatase 1 regulatory inhibitor subunit 11 L homeolog)
- ppp1r11.S (protein phosphatase 1 regulatory inhibitor subunit 11 S homeolog)
